MP_ABNORMAL_T_HELPER_CELL_MORPHOLOGY
Mus musculus, MSigDB 2026.2.Mm, Mammalian Phenotype Ontology

any structural anomaly of an effector T cell that provides help in the form of secreted cytokines to other immune cells

Exact source: MP:0013760

Members (162):
Ly9, Siglech, Gpr174, Lgals9, Tnfsf12, Tnfaip3, Il9r, Ndfip1, Tmem126a, Pcsk1, Irf1, Id3, Itfg2, Dcaf15, Lat, Il25, Trex1, Il4ra, Copa, Zfp616, Gmds, Hbs1l, Il6, Il2, Nub1,
Apoe, Vps13a, Tmem127, Nkg7, Batf, Il1rn, Fbn1, Dph6, 3425401B19Rik, Map4k3, Sit1, Zranb1, Ptpn13, Trim9, Scarf1, Sox8, Hcar1, Prkcq, Xrcc5, Dcaf12, Cxcr2, Tgfa, Zfp35, Tlr7, Stat6,
Ptger1, Mapk8, Mapk9, Pepd, Polb, Nfil3, Tslp, Mir155, Clock, Ydjc, Nipsnap3a, Bhlhe41, Tap1, Cd5, Vsig4, Lig4, Fnip1, Entpd7, Nup210, Arid5a, Flt3, Tnip1, Il17ra, Rsad2, Cd274,
Cd247, Tox2, Klk10, Gda, Slc6a4, Rasgrp3, Mpp1, Duoxa2, Spred1, Arpc1b, Nlrp3, Itgb2, Cnpy2, Il4, Sh2d1a, Krt1, B2m, Pnp, Hivep2, Abcg5, Mbd2, Bcl6, Rel, Fbxl3, Rxra,
Mgl2, Sik3, Ackr4, Churc1, Socs1, Tmem60, Chi3l1, Ifngr2, Obox7, Vtcn1, Adcyap1, Krtap8-1, Pgap3, Gadd45g, Rinl, Reg3g, Mettl5, Cd38, Tgfb1, Rc3h1, Pcsk9, Il13ra1, Klhl6, Pik3cd, Rorc,
Plpp6, Nfatc2ip, Unc93b1, Slc1a5, Cpm, C3ar1, Psmb11, Marchf6, Pip4k2c, Ier3, Bach2, Sema4a, Ppp3cb, Bsg, Cog6, Nrde2, Cish, Nfkbiz, Gadd45b, Dusp14, Icosl, Zc3h12d, Ebi3, Pdcd1, Tbx21,
Cobl, Mmp9, Irak3, Card11, Irf4, Rnf128, Il17b, Col10a1, Tnfsf15, Pstpip1, Serpinb9, Il13
